Organism: Homo sapiens
Source: Harmonizome dataset ESCAPE Omics Signatures of Genes and Proteins for Stem Cells
Set type: PubMedID
Association: gene-PubMedID associations by PubMedID of publication reporting gene signature
Measurement: association by data aggregation

Genes (1374):
A4GALT, AATF, ABCA3, ABCC3, ABCC8, ABCG1, ABCG4, ABLIM2, ABO, ABTB2, ABTB3, ACAN, ACE, ACHE, ACSL1, ACSL6, ACSS1, ACTA1, ACVR1C, ADAM11, ADAMTS14, ADAMTS15, ADAMTS17, ADAMTS2, ADAMTS5,
ADAMTS8, ADARB1, ADCY1, ADCY4, ADCY5, ADCY8, ADCYAP1, ADCYAP1R1, ADGRA2, ADORA2B, ADRA1D, ADRA2A, ADRA2C, ADRB1, ADRB3, AFAP1L2, AHNAK, AIFM3, AK5, ALDH1A2, ALDH1A3, ALK, ALOX15, ALOX5, ALX1,
ALX3, ALX4, AMER2, AMN, ANKRD27, ANKRD34A, ANKRD34B, ANP32B, APLN, AQP5, ARC, ARHGAP20, ARHGAP6, ARHGAP9, ARHGEF1, ARHGEF7, ARID3C, ARID5A, ARRB1, ARVCF, ASCL1, ASCL2, ASIC1, ASIC2, ASIC4,
ASPNAT, ASTN2, ATF3, ATOH1, ATOH8, ATP10A, ATP12A, ATP1B2, ATP2A3, ATP6V1C2, AVP, AVPR1A, AZIN2, B3GAT2, B3GNT4, B4GALNT1, B4GALNT2, BAHCC1, BARHL1, BARHL2, BARX1, BARX2, BATF3, BCAN, BCL2,
BCL2L11, BCL6B, BDNF, BHMT, BIK, BLVRB, BMAL1, BMI1, BMP1, BMP3, BMP4, BMP6, BMP7, BMP8A, BMP8B, BNC1, BRINP2, BSX, BTG2, BTG4, C1QL1, C1QL2, C1QL3, C1QL4, C1QTNF5,
CABP7, CACNA1C, CACNA1D, CACNA1E, CACNA1G, CACNA2D3, CACNB3, CACNB4, CACNG4, CADM4, CALCA, CALCR, CALN1, CALY, CAMK2B, CAMK2N1, CARD10, CASR, CASZ1, CBFA2T3, CBLN1, CBR3, CBX4, CBX7, CBX8,
CCBE1, CCDC3, CCDC85A, CCNA1, CCNO, CD151, CD302, CD34, CD38, CD70, CD8A, CDC42EP1, CDC50B, CDCP1, CDH11, CDH23, CDH4, CDH8, CDK5R2, CDKN1A, CDKN2A, CDKN2C, CDX1, CDX2, CEBPA,
CELSR1, CERCAM, CERKL, CFD, CH25H, CHAD, CHD5, CHDH, CHN2, CHODL, CHRD, CHRDL2, CHRM2, CHRM4, CHRND, CHST1, CHSY3, CIDEA, CITED1, CLDN5, CLDN7, CLEC14A, CLEC4G, CLIC5, CLIC6,
CLIP4, CLSTN2, CMPK2, CNGA3, CNIH3, CNNM1, CNNM2, CNPY1, CNRIP1, CNTN4, COCH, COL12A1, COL14A1, COL15A1, COL19A1, COL23A1, COL24A1, COL25A1, COL27A1, COL2A1, COL9A2, COLEC12, COLGALT2, COMP, COX6B2,
CPEB1, CPLX1, CPNE5, CPNE7, CPT1A, CRABP1, CRACR2B, CREB5, CREG2, CRHBP, CRHR1, CRHR2, CRIP1, CRIP2, CRLF1, CRMP1, CRTAC1, CRYBA2, CRYL1, CRYM, CSMD1, CSMD3, CSPG5, CTDSP1, CUX2,
CXCL12, CXCL14, CXCL16, CYGB, CYP1B1, CYP24A1, CYP26A1, CYP26B1, CYP27A1, CYP27B1, CYS1, DACH1, DBX1, DBX2, DCC, DCLK2, DEGS2, DENND3, DGAT2, DGKE, DGKG, DGKI, DGKK, DGKZ, DHH,
DIO3, DKK1, DKK2, DLK1, DLK2, DLL1, DLL3, DLL4, DLX1, DLX2, DLX3, DLX4, DLX5, DMRT1, DMRT2, DMRT3, DMRTA2, DNASE1L2, DNER, DOK6, DPF3, DPH1, DPP6, DPP7, DPYSL4,
DPYSL5, DRD4, DSC3, DSCAML1, DUOX2, DUOXA1, DUOXA2, DUSP4, DUSP8, DUSP9, E2F8, EBF1, EBF2, EBF4, ECEL1, EDN3, EEF1A2, EFHD1, EFNA1, EFNA3, EFNB1, EGFLAM, EGFR, EGR2, EGR3,
EGR4, EHBP1L1, EIF4E1B, EIF4E3, ELAVL2, ELAVL3, ELF4, ELFN2, ELMOD1, ELOVL2, ELOVL3, ELOVL7, EMILIN2, EMILIN3, EML5, EMX1, EMX2, EN1, EN2, ENTPD2, EOMES, EPAS1, EPHA10, EPHA5, EPHA6,
EPHB1, EPHB2, EPHB3, EPN3, EPO, ERG, ESAM, ESPN, ESR1, ESX1, ETV5, EVX1, EVX2, EYA2, EYA4, FADS6, FAM110C, FAM53A, FAM78A, FAM78B, FAM81A, FAM89A, FAT4, FBLN7, FBN1,
FBP1, FBXL14, FBXL8, FBXO32, FBXO41, FERD3L, FEV, FEZF2, FGF10, FGF14, FGF17, FGF18, FGF3, FGF4, FGF5, FGF8, FGF9, FGFR3, FGFRL1, FGR, FIBCD1, FIGLA, FLRT2, FLT1, FLT3,
FMN2, FNDC1, FOSL1, FOXA1, FOXA2, FOXB1, FOXB2, FOXC1, FOXC2, FOXD1, FOXD2, FOXD3, FOXE1, FOXE3, FOXF2, FOXG1, FOXI2, FOXJ1, FOXL1, FOXL2, FOXN4, FOXP4, FOXQ1, FRAT1, FRMD3,
FRMD4B, FRMPD1, FSTL4, FZD1, FZD10, G0S2, GABBR2, GABRA5, GABRB2, GABRG3, GAD1, GAD2, GADD45G, GALNT10, GALNT13, GALNT14, GALNT16, GALNT18, GALR1, GALR2, GALR3, GAS7, GATA2, GATA3, GATA4,
GATA5, GATA6, GBX1, GBX2, GCH1, GDF6, GDF7, GDNF, GDPD5, GFI1, GFOD1, GFRA1, GFRA2, GHR, GHSR, GIMAP5, GIPC2, GIPC3, GIPR, GJA3, GJB2, GJB6, GJD2, GJD3, GLDN,
GLIS3, GLS2, GLTPD2, GMPPA, GMPR, GNA14, GNAL, GNAS, GP1BB, GPAT3, GPC5, GPR101, GPR12, GPR139, GPR150, GPR158, GPR26, GPR27, GPR37, GPR6, GPR88, GRAMD2A, GREM1, GRHL1, GRHL2,
GRIA2, GRID1, GRIK3, GRIN1, GRIN2A, GRIN2C, GRIN2D, GRIN3B, GRM6, GRM7, GRM8, GRP, GSC, GSX1, GSX2, GUCY1A1, HAND1, HAND2, HAP1, HCK, HCN2, HCN4, HELT, HES2, HES3,
HES5, HES6, HES7, HEY1, HHEX, HHIP, HIC1, HLF, HLX, HMX2, HMX3, HNF1B, HOPX, HOXA1, HOXA10, HOXA11, HOXA13, HOXA2, HOXA3, HOXA4, HOXA5, HOXA6, HOXA7, HOXA9, HOXB1,
HOXB13, HOXB2, HOXB3, HOXB4, HOXB5, HOXB6, HOXB7, HOXB8, HOXB9, HOXC10, HOXC11, HOXC12, HOXC13, HOXC4, HOXC5, HOXC6, HOXC8, HOXC9, HOXD1, HOXD10, HOXD11, HOXD12, HOXD13, HOXD3, HOXD4,
HOXD8, HOXD9, HPCAL1, HPCAL4, HR, HRH1, HRH3, HRK, HS3ST1, HS3ST2, HS3ST3B1, HS3ST6, HS6ST3, HSD11B2, HSF4, HSPA12A, HTR1B, HTR2C, HTR6, HTRA1, HTRA3, HTRA4, ICAM1, ICAM4, ICAM5,
IER5L, IGFBP1, IGFBP3, IGFBP7, IGSF21, IGSF9B, IHH, IKZF1, IL15RA, IL17D, IL17RB, IL1RAPL2, IL7, IMPDH1, INA, INHBB, INPP4B, INSM1, INSM2, INSRR, IRF4, IRF5, IRF8, IRX1, IRX2,
IRX3, IRX4, IRX5, IRX6, ISL1, ISL2, ISLR2, ITGA11, ITGA4, ITGA8, ITPKA, ITPKB, JAG2, JPH3, JPH4, JUNB, KANK4, KAZALD1, KCNA1, KCNA2, KCNA3, KCNA4, KCNA5, KCNA6, KCNA7,
KCNAB1, KCNC1, KCNC2, KCNC4, KCND3, KCNF1, KCNG3, KCNH1, KCNH3, KCNH7, KCNIP3, KCNJ12, KCNJ4, KCNJ5, KCNK10, KCNK12, KCNK13, KCNK2, KCNK3, KCNK4, KCNK6, KCNK9, KCNMA1, KCNN1, KCNQ1,
KCNQ3, KCNQ4, KCNQ5, KCNS2, KCNS3, KCNV1, KCTD12, KCTD8, KDR, KIF26B, KIRREL3, KISS1R, KIT, KL, KLF2, KLF4, KLF9, KLHL1, KLK10, KLK4, KREMEN1, KRT7, KY, L3MBTL4, LAMB1,
LBH, LBX1, LBX2, LEF1, LETM1, LGALS3, LGI3, LGR5, LHFPL3, LHX1, LHX2, LHX3, LHX4, LHX5, LHX6, LHX8, LHX9, LIMCH1, LMO1, LMX1A, LMX1B, LONRF2, LONRF3, LOX, LPL,
LRAT, LRATD1, LRFN2, LRFN5, LRP2, LRRC3B, LRRC56, LRRK1, LRRTM1, LTBP4, LTK, LY6H, LYPD1, MAB21L1, MAB21L2, MACROH2A1, MADCAM1, MAFA, MAFB, MALL, MAN1C1, MANEAL, MAP3K5, MAPK11, MAPK4,
MAPT, MATK, MBP, MCAM, MCOLN2, MCOLN3, MDFI, MDGA1, MDGA2, MEGF11, MEIS1, MEOX2, MESP1, METRNL, MGAT5B, MGLL, MICAL3, MKX, MLLT3, MLPH, MLXIPL, MMD2, MMP17, MMP25, MMP28,
MN1, MNX1, MOCOS, MOXD1, MSC, MSX1, MSX2, MT3, MXRA7, MYB, MYF6, MYH11, MYO5B, MYOD1, MYRIP, NAGS, NAV2, NBL1, NCAN, NDRG4, NEFH, NEFL, NEFM, NELL1, NETO1,
NEUROD1, NEUROD2, NEUROG1, NEUROG2, NEUROG3, NFATC1, NFIA, NFIC, NFIL3, NFIX, NFKB2, NGB, NGEF, NGFR, NID2, NIN, NKD1, NKD2, NKX2-1, NKX2-2, NKX2-3, NKX2-4, NKX2-5, NKX3-1, NKX3-2,
NKX6-1, NKX6-2, NODAL, NOG, NOL3, NOL4, NOS1, NOTUM, NOXO1, NPAS1, NPAS2, NPAS3, NPAS4, NPHS2, NPM2, NPNT, NPPC, NPR1, NPR3, NPTX1, NPTX2, NPTXR, NPY, NR2E1, NR2F1,
NR2F2, NR4A2, NR4A3, NR5A1, NR5A2, NRCAM, NRG1, NRG3, NRGN, NRIP3, NRN1, NRP2, NRXN1, NRXN2, NRXN3, NT5E, NTN1, NTN4, NTNG2, NTRK2, NTRK3, NTSR1, NXPH1, NXPH4, OAF,
OCA2, OLIG1, OLIG2, OLIG3, ONECUT1, ONECUT2, ONECUT3, OPRD1, OSBPL3, OSMR, OSR2, OTOP1, OTOP2, OTOP3, OTP, OTX1, OTX2, OVOL1, OVOL2, OXTR, P2RX2, PADI2, PALM2AKAP2, PANK4, PAOX,
PAPLN, PAPPA, PAQR5, PAQR9, PAX1, PAX2, PAX3, PAX5, PAX6, PAX7, PAX8, PAX9, PCDH10, PCDH17, PCDH20, PCDH7, PCDH8, PCDHAC1, PCDHAC2, PCSK1N, PCSK9, PDE10A, PDE1B, PDE1C, PDE4A,
PDE4B, PDE4C, PDE4D, PDE4DIP, PDE8A, PDE8B, PDGFA, PDGFB, PDGFRA, PDLIM2, PDZD7, PEAR1, PENK, PFN3, PGGHG, PGR, PHACTR3, PHC2, PHLDA2, PHLDB1, PHOX2A, PHOX2B, PHYHIPL, PIGP, PIGZ,
PIK3CD, PITPNM3, PITX1, PITX2, PITX3, PKNOX2, PLAGL1, PLCD1, PLCE1, PLCG2, PLEKHA2, PLLP, PLPP4, PLXDC1, PLXNA2, PLXNA4, PLXNC1, PLXND1, PMP22, PNMA2, PNMT, PODN, POMC, POU3F1, POU3F2,
POU3F3, POU4F1, POU4F2, POU4F3, PPARA, PPARG, PPFIA3, PPM1L, PPP1R14C, PPP1R1B, PPP1R9B, PPP2R2C, PRDM13, PRDM16, PRDM8, PRICKLE1, PRIMA1, PRKAG2, PRKCE, PRKG1, PRLHR, PRMT8, PROK2, PROKR2, PROX1,
PRPH, PRR15, PRR18, PRRX1, PRRX2, PRSS12, PRTG, PSMB8, PSMB9, PTCH1, PTF1A, PTGDR, PTGER2, PTGER3, PTGR3, PTH2, PTHLH, PTPRN2, PTPRT, PTPRU, PURA, PYGO1, PYY, RAB31, RAB33A,
RAB37, RAB40B, RAI1, RAMP1, RARRES2, RASD1, RASEF, RASGRF1, RASGRF2, RASGRP2, RASIP1, RASL10A, RASSF1, RASSF10, RASSF5, RAX, RBP4, RBP7, RCAN1, RCSD1, REEP1, RELN, RET, RETREG1, RFTN1,
RFX2, RFX4, RGS10, RGS11, RGS20, RGS6, RGS9BP, RIN3, RIPK3, RIPK4, RIPOR1, RNPEPL1, RORB, RPP25, RPRML, RRAD, RSPO1, RSPO2, RSPO3, RTBDN, RTN2, RTN4RL1, RTN4RL2, RUNDC3B, RUNX1,
RUNX2, RUNX3, RXRG, RYR2, RYR3, SALL3, SAMD5, SARM1, SATB2, SCGB3A1, SCIN, SCN4B, SCNN1B, SCNN1G, SCRT1, SCTR, SCUBE1, SCUBE2, SCUBE3, SEMA4F, SETD7, SEZ6, SEZ6L, SFMBT2, SFRP1,
SFRP4, SFRP5, SFTPC, SFXN3, SGCZ, SGPP2, SH3GL2, SHC3, SHC4, SHD, SHE, SHH, SHISA2, SHISA3, SHOX2, SHROOM1, SIDT1, SIM1, SIM2, SIX1, SIX2, SIX3, SIX6, SKAP1, SLC12A5,
SLC13A5, SLC15A1, SLC16A11, SLC16A6, SLC16A8, SLC17A7, SLC18A2, SLC18A3, SLC1A2, SLC1A4, SLC22A3, SLC22A4, SLC24A4, SLC26A4, SLC26A5, SLC27A2, SLC30A10, SLC30A2, SLC30A3, SLC30A4, SLC32A1, SLC34A2, SLC35D3, SLC35F3, SLC40A1,
SLC43A1, SLC47A1, SLC4A11, SLC60A1, SLC66A2, SLC6A1, SLC6A11, SLC6A17, SLC6A2, SLC6A3, SLC6A4, SLC6A5, SLC6A7, SLC7A10, SLC7A14, SLC8A3, SLC9A2, SLC9A3, SLCO2A1, SLCO4A1, SLCO5A1, SLIT1, SLIT2, SLIT3, SLITRK2,
SLITRK3, SLITRK5, SMARCA2, SMARCD3, SMOC2, SMPD3, SMTNL2, SNAP91, SNCB, SNED1, SNX22, SNX31, SOBP, SORBS3, SORCS3, SOWAHA, SOWAHB, SOWAHD, SOX1, SOX17, SOX18, SOX21, SOX3, SOX7, SOX8,
SP5, SPAG6, SPHK1, SPHKAP, SPOCK2, SPON1, SPON2, SRD5A2, SRP68, SSBP4, SSTR1, SSTR2, ST3GAL1, ST6GALNAC2, ST8SIA1, ST8SIA4, ST8SIA5, STAC2, STAT5A, STK32B, STK32C, STMN2, STXBP6, SUSD4, SVEP1,
SYNE1, SYNGR3, SYPL2, SYT10, SYT12, SYT15, SYT2, SYT6, SYT7, TAC1, TACC1, TACR1, TACSTD2, TAF8, TAFA2, TAFA4, TAL1, TAMALIN, TAP1, TBC1D1, TBR1, TBX1, TBX15, TBX18, TBX2,
TBX20, TBX21, TBX3, TBX4, TBX5, TBXT, TCAP, TCEA3, TCF15, TCF21, TESC, TET2, TFAP2A, TFAP2B, TFAP2C, TFAP2D, TFAP2E, TFCP2L1, TGFA, TGFB1, TGFBR3, THBD, TLE2, TLL1, TLL2,
TLR2, TLX1, TLX2, TLX3, TM6SF1, TMEFF2, TMEM121, TMEM130, TMEM132E, TMEM151A, TMEM163, TMEM171, TMEM176A, TMEM176B, TMEM26, TMEM54, TMEM59L, TMPRSS2, TNFRSF11A, TNFRSF1B, TNFRSF8, TNFSF9, TNRC18, TPPP3, TRADD,
TRH, TRHDE, TRIM36, TRIM47, TRIM72, TRIM9, TRPC6, TSC22D3, TSHZ1, TSHZ3, TSLP, TTC3, TTC9B, TUBA4A, TUBA8, TWIST1, TYMP, UAP1L1, UCP1, UNC5A, UNC5C, UNCX, UPB1, USH1G, USP3,
UTF1, UTS2R, VASH1, VAX1, VAX2, VGF, VGLL2, VIPR1, VIPR2, VMO1, VSIG2, VSTM2A, VSX1, VSX2, VTN, VWA2, VWC2, WNK2, WNK4, WNT1, WNT10A, WNT10B, WNT11, WNT2, WNT2B,
WNT3, WNT3A, WNT4, WNT5A, WNT5B, WNT6, WNT7A, WNT7B, WNT9B, WRAP73, WT1, YAF2, ZBED4, ZBTB16, ZBTB7A, ZCCHC12, ZDHHC22, ZFHX3, ZFPM1, ZFYVE28, ZHX2, ZIC1, ZIC4, ZMYND15

Gene list: ChIP_H3K27me3_20682450_humanESC
Study: PMID:20682450
